# Sudan ebolavirus small secreted glycoprotein (gene: GP)

Organism: Homo sapiens
Source: Enrichr library Virus-Host PPI P-HIPSTer 2020
Set type: human proteins that interact, or are predicted to interact, with a virus or viral protein
Resource: http://phipster.org/

Genes (9):
CTLA4, YWHAE, TRGV3, IGSF6, SIRPB2, MPZL3, YWHAH, CD8B, IGSF3
